# positive regulation of vesicle fusion

Organism: Sus scrofa
Source: Gene Ontology annotations
Aspect: biological process
Evidence codes: IBA biological aspect of ancestor; IEA electronic annotation

Any process that activates or increases the frequency, rate or extent of vesicle fusion.

Genes annotated directly (4):
- C2CD5 (C2 calcium dependent domain containing 5): involved in, IEA
- SYT3 (synaptotagmin 3): involved in, IBA
- ANXA1 (annexin A1): involved in, IEA
- SYT9 (synaptotagmin 9): involved in, IBA

Further genes annotated to more specific terms (12):
- SYT4 (synaptotagmin 4)
- SYT1 (synaptotagmin 1)
- SYT13 (synaptotagmin 13)
- DOC2A (double C2 domain alpha)
- DOC2G (double C2 domain gamma)
- SNCA (synuclein alpha)
- SYT8 (synaptotagmin 8)
- SYT2 (synaptotagmin 2)
- SYT5 (synaptotagmin 5)
- DOC2B (double C2 domain beta)
- ZNRF2 (zinc and ring finger 2)
- RPH3A (rabphilin 3A)

Identifier: GO:0031340
Synonyms: up regulation of vesicle fusion; up-regulation of vesicle fusion; upregulation of vesicle fusion
Parent terms: is a positive regulation of organelle organization; is a regulation of vesicle fusion; is a positive regulation of transport
Regulates: positively regulates vesicle fusion
Child terms with annotated genes: positive regulation of synaptic vesicle fusion to presynaptic active zone membrane (11); positive regulation of SNARE complex assembly (1); positive regulation of autophagosome-lysosome fusion (1)
